microRNA set: UGGACAG
Species: Homo sapiens
Database: miEAA, miRBase Seed family mature

microRNAs (1):
hsa-miR-4520-3p
